Gene set: negative regulation of protein kinase activity (GO:0006469)
Species: Caenorhabditis elegans
Database: WormEnrichr library GO Biological Process GeneRIF
Set type: genes linked to the term through PubMed papers that mention both

Genes (31):
cat-2, cdk-1, cdt-2, cep-1, cki-1, cki-2, cmk-1, daf-16, dapk-1, dpy-21, egg-4, egg-5, glr-1, hsf-1, ire-1, let-23, let-7, lgl-1, lin-1, lin-12, mbk-2, pek-1, pinn-1, sel-2, skn-1,
sorf-1, sorf-2, sydn-1, vrk-1, xbp-1, zfp-1
